PMC4498179-srep11671-s1.pdf-178-PRDM5 PRDM5
Homo sapiens, Enrichr library Rummagene transcription factors

Study: PMC4498179
Set type: gene sets mined from supplementary tables of open-access papers
Resource: https://rummagene.com/

Genes (52):
AXIN2, BCHE, CCDC7, CRTAP, DAPK2, DDX3Y, DENND3, EEF2K, ELMO1, EMP2, ENG, EPB41L4A, FARP1, FERMT2, FOLR2, FOLR3, GATA5, GFOD1, GIMAP1, GMFG, IL6ST, JUNB, LAMC3, LRP2BP, MAOA,
NAPSA, NFIB, NR4A2, NRGN, PCDHAC2, PGC, PLA2G10, PPP1R12B, PRELP, PRRG1, PURA, RAB11FIP2, RAPGEF2, RHOU, RSU1, SDR16C5, SEC14L4, SIRPD, SLC4A4, SORBS2, SULT1A1, SULT1A2, SULT1A3, SULT1A4, TMEM139,
TREM1, ZNF366
